Organism: Homo sapiens
Source: Harmonizome dataset dbGAP Gene-Trait Associations
Set type: trait
Association: gene-trait associations curated from genetic association studies
Measurement: genetic association by data aggregation from genome-wide association and other genetic association studies

Genes (7):
PRNP, ZBTB38, CPEB4, MFHAS1, ATRIP, RIDA, POP1

Gene set: Prion Diseases
